microRNA set: regulation of protein sumoylation (GO:0033233)
Species: Homo sapiens
Database: miEAA, GO Annotations indirect mature

microRNAs (54):
hsa-let-7a-2-3p hsa-let-7c-3p hsa-let-7g-3p hsa-miR-1180-3p hsa-miR-1185-1-3p hsa-miR-1185-2-3p hsa-miR-1233-5p hsa-miR-124-3p hsa-miR-1249-5p hsa-miR-1264 hsa-miR-1301-3p hsa-miR-134-3p hsa-miR-181a-5p hsa-miR-183-5p hsa-miR-191-5p hsa-miR-192-5p hsa-miR-215-5p hsa-miR-29b-2-5p hsa-miR-331-3p hsa-miR-335-5p hsa-miR-3657 hsa-miR-377-3p hsa-miR-4313 hsa-miR-4433a-5p hsa-miR-4433b-5p
hsa-miR-4455 hsa-miR-4648 hsa-miR-4652-3p hsa-miR-4654 hsa-miR-4743-3p hsa-miR-4769-5p hsa-miR-4795-5p hsa-miR-487a-3p hsa-miR-493-5p hsa-miR-520d-5p hsa-miR-524-5p hsa-miR-609 hsa-miR-6515-5p hsa-miR-662 hsa-miR-6715a-3p hsa-miR-6715b-3p hsa-miR-6748-5p hsa-miR-6757-5p hsa-miR-6772-5p hsa-miR-6778-5p hsa-miR-6797-5p hsa-miR-6798-5p hsa-miR-6846-3p hsa-miR-6859-3p hsa-miR-7114-5p
hsa-miR-8069 hsa-miR-874-5p hsa-miR-93-5p hsa-miR-96-5p
